Phenotype: conflicted kinker with gradual backward movement
Species: Caenorhabditis elegans
Database: WormBase phenotype annotations
Description: Animals exhibit a kinker phenotype that is due to conflicting, simultaneous forward and backward propagating bending waves, and over time has a tendency to move slowly backward due to a dominating reversal neural circuit.
Identifier: WBPhenotype:0002550
Parent terms: is a kinker from conflicting forward and backward body bend propagation

Genes whose perturbation gives this phenotype (2):
- unc-9 (Innexin;Innexin unc-9): (allele) WBPaper00040432
- unc-7 (Innexin;Innexin unc-7): (allele) WBPaper00040432
